mRNA cleavage factor complex
Gallus gallus, Gene Ontology annotations

Any macromolecular complex involved in cleavage or polyadenylation of mRNA molecules.

Identifier: GO:0005849
Parent terms: is a nuclear protein-containing complex
Child terms with annotated genes: mRNA cleavage and polyadenylation specificity factor complex (13); mRNA cleavage stimulating factor complex (2)
Aspect: cellular component
Evidence codes: IBA biological aspect of ancestor; IEA electronic annotation; ISS sequence or structural similarity

Genes annotated directly (5):
- CPSF6 (cleavage and polyadenylation specific factor 6): part of, ISS
- NUDT21 (nudix hydrolase 21): part of, IEA; IBA
- CLP1 (cleavage and polyadenylation factor I subunit 1): part of, IEA
- CPSF7 (cleavage and polyadenylation specific factor 7): part of, IEA
- PCF11 (PCF11 cleavage and polyadenylation factor subunit): part of, IEA; IBA

Further genes annotated to more specific terms (11):
A0A8V1AMD1 CPSF2 CPSF3 CPSF4 CSNK1A1 CSTF1 CSTF2 FIP1L1 FIP1L1L SSU72 WDR33
